Gene list: RXRB human tf ARCHS4 coexpression
Species: Homo sapiens
Database: Enrichr library ARCHS4 TFs Coexp
Set type: genes whose expression correlates most with the named gene across public RNA-seq samples
Resource: http://amp.pharm.mssm.edu/archs4

Genes (299):
ATN1, ARFGAP1, EFHD2, TLE5, EML3, ZDHHC18, ANXA11, RPS6KA4, FLOT1, CAPNS1, ISY1-RAB43, CSK, PBX2, PRRC2B, ARHGEF1, ARHGAP27, CIC, ZNF865, KLF13, RELA, CHMP4B, PRR12, SNRNP70, ARRB2, PRRC2A,
HNRNPUL1, PTPA, WASH2P, GMIP, SBNO2, GAA, PIP5K1C, PHC2, AP5Z1, MLLT6, PI4KA, DBNL, INHA, SF1, INTS1, DNM2, MAP2K2, CHTF8, MEF2D, MAPKAPK2, ATP2A3, CPSF7, KLF16, CLASRP, GRK2,
YPEL3, TMC6, FZR1, PPM1M, SH2B1, XAB2, KCNAB2, CTDNEP1, GPSM3, RGL2, UPF1, TMEM259, TRABD, INO80E, GAK, MAP7D1, CNOT3, ARHGAP4, TGFB1, NADK, TBC1D9B, AGPAT3, GRK6, DGKZ, UBN1,
ANKRD52, APH1A, SH3GLB2, RAB43, SZRD1, WBP2, MXD4, FMNL1, MBD6, ATP13A1, GIGYF1, MAP2K7, MARK2, HNRNPUL2, ARSA, INPPL1, PITRM1, UBTF, GDI1, UBA1, RAB5B, TUBGCP6, KMT2B, GNB1, LMF2,
RNF44, ANXA6, MED15, MOGS, CAPN15, CLCNKA, XPO6, DPP7, RP11-392E22.9, LEMD2, NISCH, PRSS53, TSC22D4, PPP1R18, SIN3B, RAB1B, BTBD2, BAG6, LIMS2, DUS1L, TYK2, CCM2, SCYL1, PNPLA6, CYBC1,
FLII, ABTB1, PLEKHM2, ACADVL, ADGRE5, WDTC1, NBEAL2, PPP6R2, PCNX3, FASTK, ZSWIM8, WAS, HDAC10, CPTP, HLA-B, DHX38, RAB35, IMPDH1, ATXN2L, ATXN7L3, AKT1, SIPA1, FAM53B, CYTH1, PKN1,
DVL1, CDIPT, ARHGEF2, ZBTB7B, LRP10, CTDSP1, SYMPK, DCAF15, PRKACA, STRN4, RAPGEF1, KDM5C, PRKCSH, STK11, DGKQ, TLE2, NEURL4, TMEM94, MAPK8IP3, LASP1, SF3A2, TNFRSF14, ENGASE, MAN2C1, EHBP1L1,
LRCH4, NBR1, ANAPC2, MED25, HDAC7, HDAC5, ARHGEF18, GNB2, VASP, MYO9B, TRAPPC14, NELFB, ACIN1, RING1, NOP53, ZFAND3, CHD3, TMEM250, CALCOCO1, CTDSP2, RFNG, SBF1, STAT5B, ULK1, RASGRP2,
ADD1, CSNK1G2, LENG8, SCAF1, SH3BP1, DNAJB2, PBXIP1, ABCA7, MICAL1, SEPTIN9, CSNK1D, CRTC2, AKAP8L, ZMIZ2, RP11-392E22.5, OGFR, MINK1, PPP1R12C, TEPSIN, TAOK2, RAB11B, SDF4, PXN, PACS1, GSK3A,
ZNF316, NLRP1, FAM193B, TPCN1, ARHGAP45, OSBPL5, CLCN7, RHOT2, KHNYN, TLN1, PITPNM1, RAB5C, TFE3, STK40, ERF, RUSF1, RALGDS, STXBP2, TSC2, ARHGDIA, KAT2A, RXRA, REXO1, MBOAT7, SRRM2,
C6orf89, STAT6, GNAI2, NUCB1, IQSEC1, TNK2, RNPEPL1, RP1-130H16.18, VSIR, DNAJC5, NDOR1, ZC3H7B, PPP1R9B, ZDHHC8, PTK2B, PHRF1, CPSF1, WDR81, TCIRG1, ARHGAP30, FLYWCH1, USP19, PTOV1, USF2, LDB1,
AMPD2, PPP6R1, FBRS, MAN2A2, CMTR1, MAP3K11, DENND4B, ARAP1, PTPN23, IRF2BP1, RNF166, GRINA, ZYX, SUN2, ABHD17A, FHIP2B, GIT1, SMAP2, SH3BP5L, CAMTA2, MGAT1, TAP2, U2AF2, SYVN1
